Relations of Homo sapiens CIT in curated interaction databases, through Pathway Commons (part 2 of 2)

CIT interacts with NF2 (BioGRID) [PMID 31586073]; NFIA (BioGRID) [PMID 31586073]; NHP2 (BioGRID) [PMID 31586073]; NIFK (BioGRID) [PMID 31586073]; NIN (BioGRID) [PMID 31586073]; NIP7 (BioGRID) [PMID 31586073]; NIPBL (BioGRID) [PMID 31586073]; NIPSNAP1 (BioGRID) [PMID 31586073]; NKAPL (BioGRID) [PMID 31586073]; NKRF (BioGRID) [PMID 31586073]; NKTR (BioGRID) [PMID 31586073]; NLN (BioGRID) [PMID 31586073]; NLRP5 (BioGRID) [PMID 31586073]; NLRP9 (BioGRID) [PMID 31586073]; NOC2L (BioGRID) [PMID 31586073]; NOC3L (BioGRID) [PMID 31586073]; NOC4L (BioGRID) [PMID 31586073]; NOL10 (BioGRID) [PMID 31586073]; NOL11 (BioGRID) [PMID 31586073]; NOL6 (BioGRID) [PMID 31586073]; NOL7 (BioGRID) [PMID 31586073]; NOL9 (BioGRID) [PMID 31586073]; NOLC1 (BioGRID) [PMID 31586073]; NONO (BioGRID) [PMID 31586073]; NOP14 (BioGRID) [PMID 31586073].
CIT interacts with NOP16 (BioGRID) [PMID 31586073]; NOP2 (BioGRID) [PMID 31586073]; NOP53 (BioGRID) [PMID 31586073]; NOP56 (BioGRID) [PMID 31586073]; NOP58 (BioGRID) [PMID 31586073]; NOP9 (BioGRID) [PMID 31586073]; NPM1 (BioGRID) [PMID 31586073]; NRIP1 (BioGRID) [PMID 31586073]; NSA2 (BioGRID) [PMID 31586073]; NSF (BioGRID) [PMID 31586073]; NSUN2 (BioGRID) [PMID 31586073]; NUF2 (BioGRID) [PMID 31586073]; NUFIP2 (BioGRID) [PMID 31586073]; NUMA1 (BioGRID) [PMID 31586073]; NUP107 (BioGRID) [PMID 31586073]; NUP133 (BioGRID) [PMID 31586073]; NUP153 (BioGRID) [PMID 31586073]; NUP155 (BioGRID) [PMID 31586073]; NUP160 (BioGRID) [PMID 31586073]; NUP188 (BioGRID) [PMID 31586073]; NUP205 (BioGRID) [PMID 31586073]; NUP210 (BioGRID) [PMID 31586073]; NUP37 (BioGRID) [PMID 31586073]; NUP42 (BioGRID) [PMID 31586073]; NUP43 (BioGRID) [PMID 31586073].
CIT interacts with NUP50 (BioGRID) [PMID 31586073]; NUP54 (BioGRID) [PMID 31586073]; NUP62CL (BioGRID) [PMID 33961781]; NUP88 (BioGRID) [PMID 31586073]; NUP93 (BioGRID) [PMID 31586073]; NUP98 (BioGRID) [PMID 31586073]; NUPR1 (BioGRID) [PMID 32780723]; NVL (BioGRID) [PMID 31586073]; OAS3 (BioGRID) [PMID 31586073]; OASL (BioGRID) [PMID 31586073]; OBSL1 (BioGRID) [PMID 24711643]; ODR4 (BioGRID) [PMID 31586073]; OR1D2 (BioGRID) [PMID 31586073]; OR4C15 (BioGRID) [PMID 31586073]; ORC2 (BioGRID) [PMID 31586073]; ORC3 (BioGRID) [PMID 31586073]; OSGIN2 (BioGRID) [PMID 31586073]; OXSR1 (BioGRID) [PMID 31586073]; P4HA1 (BioGRID) [PMID 31586073]; P4HB (BioGRID) [PMID 31586073]; PA2G4 (BioGRID) [PMID 31586073]; PABPC1 (BioGRID) [PMID 31586073]; PABPC1L (BioGRID) [PMID 31586073]; PABPC3 (BioGRID) [PMID 31586073]; PABPC4 (BioGRID) [PMID 31586073].
CIT interacts with PABPN1 (BioGRID) [PMID 31586073]; PAF1 (BioGRID) [PMID 31586073]; PALM2AKAP2 (BioGRID) [PMID 31586073]; PANK4 (BioGRID) [PMID 31586073]; PARD3 (BioGRID) [PMID 31586073]; PARVB (BioGRID) [PMID 31586073]; PATJ (BioGRID) [PMID 31586073]; PAX8 (IntAct/BioGRID) [PMID 35140242]; PAXBP1 (BioGRID) [PMID 31586073]; PCBP1 (BioGRID) [PMID 31586073]; PCBP2 (BioGRID) [PMID 31586073]; PCDHA6 (BioGRID) [PMID 31586073]; PCID2 (BioGRID) [PMID 31586073]; PCLO (BioGRID) [PMID 31586073]; PCMT1 (BioGRID) [PMID 31586073]; PCMTD1 (BioGRID) [PMID 31586073]; PDCD11 (BioGRID) [PMID 31586073]; PDCD6 (BioGRID) [PMID 31586073]; PDHA1 (BioGRID) [PMID 31586073]; PDHB (BioGRID) [PMID 31586073]; PDIA6 (BioGRID) [PMID 31586073]; PDLIM7 (BioGRID) [PMID 31586073]; PDS5A (BioGRID) [PMID 31586073]; PDS5B (BioGRID) [PMID 31586073]; PEF1 (BioGRID) [PMID 31586073].
CIT interacts with PELO (BioGRID) [PMID 31586073]; PELP1 (BioGRID) [PMID 31586073]; PES1 (BioGRID) [PMID 31586073]; PFKL (BioGRID) [PMID 31586073]; PFKM (BioGRID) [PMID 31586073]; PFKP (BioGRID) [PMID 31586073]; PGAM5 (BioGRID) [PMID 31586073]; PGM2 (BioGRID) [PMID 31586073]; PHB1 (BioGRID) [PMID 31586073]; PHB2 (BioGRID) [PMID 31586073]; PHF2 (BioGRID) [PMID 31586073]; PHGDH (BioGRID) [PMID 31586073]; PHIP (BioGRID) [PMID 31586073]; PHKA1 (BioGRID) [PMID 31586073]; PHKA2 (BioGRID) [PMID 31586073]; PIBF1 (BioGRID) [PMID 33961781]; PICALM (BioGRID) [PMID 31586073]; PID1 (BioGRID) [PMID 31586073]; PIH1D2 (BioGRID) [PMID 31586073]; PIK3CB (BioGRID) [PMID 31586073]; PKHD1 (BioGRID) [PMID 31586073]; PKP2 (BioGRID) [PMID 31586073]; PKP3 (BioGRID) [PMID 31586073]; PLEC (BioGRID) [PMID 31586073]; PLEKHA4 (BioGRID) [PMID 31091453].
CIT interacts with PLEKHA6 (BioGRID) [PMID 31586073]; PLOD1 (BioGRID) [PMID 31586073]; PLOD2 (BioGRID) [PMID 31586073]; PLRG1 (BioGRID) [PMID 31586073]; PLS1 (BioGRID) [PMID 31586073]; PLS3 (BioGRID) [PMID 31586073]; PLXND1 (BioGRID) [PMID 31586073]; PNKP (BioGRID) [PMID 31586073]; PNN (BioGRID) [PMID 31586073]; PNO1 (BioGRID) [PMID 31586073]; PNPLA5 (BioGRID) [PMID 31586073]; PNPLA8 (BioGRID) [PMID 31586073]; POGZ (BioGRID) [PMID 31586073]; POLDIP2 (BioGRID) [PMID 31586073]; POLDIP3 (BioGRID) [PMID 31586073]; POLR1A (BioGRID) [PMID 31586073]; POLR1B (BioGRID) [PMID 31586073]; POLR1C (BioGRID) [PMID 31586073]; POLR1G (BioGRID) [PMID 31586073]; POLR2A (BioGRID) [PMID 31586073]; POLR2B (BioGRID) [PMID 31586073]; POLR2E (BioGRID) [PMID 31586073]; POLR3C (BioGRID) [PMID 31586073]; POP1 (BioGRID) [PMID 31586073]; POR (BioGRID) [PMID 31586073].
CIT interacts with POTEJ (BioGRID) [PMID 31586073]; POTEKP (BioGRID) [PMID 31586073]; POTEM (BioGRID) [PMID 31586073]; PPA1 (BioGRID) [PMID 31586073]; PPAN (BioGRID) [PMID 31586073]; PPIA (BioGRID) [PMID 31586073]; PPIB (BioGRID) [PMID 31586073]; PPIH (BioGRID) [PMID 31586073]; PPIL3 (BioGRID) [PMID 31586073]; PPIL4 (BioGRID) [PMID 31586073]; PPME1 (BioGRID) [PMID 31586073]; PPP1CA (BioGRID) [PMID 31586073]; PPP1CB (BioGRID) [PMID 31586073]; PPP1CC (BioGRID) [PMID 31586073]; PPP1R12A (BioGRID) [PMID 31586073]; PPP1R18 (BioGRID) [PMID 31586073]; PPP2R1A (BioGRID) [PMID 31586073]; PPT1 (BioGRID) [PMID 31586073]; PPWD1 (BioGRID) [PMID 31586073]; PRC1 (BioGRID) [PMID 31586073]; PRDX1 (BioGRID) [PMID 31586073]; PRDX3 (BioGRID) [PMID 31586073]; PRDX4 (BioGRID) [PMID 31586073]; PRDX6 (BioGRID) [PMID 31586073]; PRKD3 (BioGRID) [PMID 31586073].
CIT interacts with PRKDC (BioGRID) [PMID 31586073]; PRKN (BioGRID) [PMID 35509820]; PRNP (IntAct/BioGRID) [PMID 29791485]; PRP4K (BioGRID) [PMID 31586073]; PRPF19 (BioGRID) [PMID 31586073]; PRPF3 (BioGRID) [PMID 31586073]; PRPF31 (BioGRID) [PMID 31586073]; PRPF38A (BioGRID) [PMID 31586073]; PRPF38B (BioGRID) [PMID 31586073]; PRPF4 (BioGRID) [PMID 31586073]; PRPF40A (BioGRID) [PMID 31586073]; PRPF6 (BioGRID) [PMID 31586073]; PRPF8 (BioGRID) [PMID 31586073]; PRPH (BioGRID) [PMID 31586073]; PRR14L (BioGRID) [PMID 31586073]; PRRC2A (BioGRID) [PMID 31586073]; PRRC2C (BioGRID) [PMID 31586073]; PRSS3 (BioGRID) [PMID 31586073]; PRSS56 (BioGRID) [PMID 31586073]; PSIP1 (BioGRID) [PMID 31586073]; PSMC3 (BioGRID) [PMID 31586073]; PSMC5 (BioGRID) [PMID 31586073]; PSMC6 (BioGRID) [PMID 31586073]; PSMD2 (BioGRID) [PMID 31586073]; PSME2 (BioGRID) [PMID 31586073].
CIT interacts with PSPC1 (BioGRID) [PMID 31586073]; PTBP1 (BioGRID) [PMID 31586073]; PTBP3 (BioGRID) [PMID 31586073]; PTRH2 (BioGRID) [PMID 31586073]; PUF60 (BioGRID) [PMID 31586073]; PUM3 (BioGRID) [PMID 31586073]; PWP1 (BioGRID) [PMID 31586073]; PWP2 (BioGRID) [PMID 31586073]; PXDN (BioGRID) [PMID 31586073]; PYCR1 (BioGRID) [PMID 31586073]; PYHIN1 (BioGRID) [PMID 31586073]; QARS1 (BioGRID) [PMID 31586073]; QPCTL (BioGRID) [PMID 31586073]; RAB10 (BioGRID) [PMID 31586073]; RAB13 (BioGRID) [PMID 31586073]; RAB1A (BioGRID) [PMID 31586073]; RAB1B (BioGRID) [PMID 31586073]; RAB5A (BioGRID) [PMID 31586073]; RAB7B (BioGRID) [PMID 31586073]; RAC1 (BioGRID) [PMID 8543060]; RACGAP1 (BioGRID) [PMID 31586073]; RACK1 (BioGRID) [PMID 31586073]; RAD21 (BioGRID) [PMID 31586073]; RAD21L1 (BioGRID) [PMID 31586073]; RAD51 (BioGRID) [PMID 28199840].
CIT interacts with RAE1 (BioGRID) [PMID 31586073]; RAF1 (BioGRID) [PMID 31586073]; RAG1 (BioGRID) [PMID 31586073]; RAI14 (BioGRID) [PMID 31586073]; RALGAPA2 (BioGRID) [PMID 31586073]; RALY (BioGRID) [PMID 31586073]; RALYL (BioGRID) [PMID 31586073]; RAN (BioGRID) [PMID 31586073]; RANBP1 (BioGRID) [PMID 31586073]; RANBP2 (BioGRID) [PMID 31586073]; RANGAP1 (BioGRID) [PMID 31586073]; RARA (BioGRID) [PMID 31586073]; RARS1 (BioGRID) [PMID 31586073]; RASAL2 (BioGRID) [PMID 31586073]; RAVER1 (BioGRID) [PMID 31586073]; RBBP4 (BioGRID) [PMID 31586073]; RBBP5 (BioGRID) [PMID 31586073]; RBBP6 (BioGRID) [PMID 31586073]; RBBP7 (BioGRID) [PMID 31586073]; RBM10 (BioGRID) [PMID 31586073]; RBM12B (BioGRID) [PMID 31586073]; RBM14 (BioGRID) [PMID 31586073]; RBM15 (BioGRID) [PMID 31586073]; RBM17 (BioGRID) [PMID 31586073]; RBM19 (BioGRID) [PMID 31586073].
CIT interacts with RBM23 (BioGRID) [PMID 31586073]; RBM25 (BioGRID) [PMID 31586073]; RBM27 (BioGRID) [PMID 31586073]; RBM28 (BioGRID) [PMID 31586073]; RBM3 (BioGRID) [PMID 31586073]; RBM39 (BioGRID) [PMID 31586073]; RBM42 (BioGRID) [PMID 31586073]; RBM47 (BioGRID) [PMID 31586073]; RBM4B (BioGRID) [PMID 31586073]; RBM5 (BioGRID) [PMID 31586073]; RBMX (BioGRID) [PMID 31586073]; RBMXL1 (BioGRID) [PMID 31586073]; RBMXL2 (BioGRID) [PMID 31586073]; RBMXL3 (BioGRID) [PMID 31586073]; RCC1 (BioGRID) [PMID 31586073]; RCL1 (BioGRID) [PMID 31586073]; RCN1 (BioGRID) [PMID 31586073]; RCN2 (BioGRID) [PMID 31586073]; RCN3 (BioGRID) [PMID 31586073]; RECQL (BioGRID) [PMID 31586073]; RFC2 (BioGRID) [PMID 31586073]; RFC3 (BioGRID) [PMID 31586073]; RFC4 (BioGRID) [PMID 31586073]; RFC5 (BioGRID) [PMID 31586073]; RGPD3 (BioGRID) [PMID 31586073].
CIT interacts with RHBDD2 (BioGRID) [PMID 31586073]; RHOA (BioGRID/HPRD) [PMID 8543060, 12773565, 31871319]; RHOB (BioGRID) [PMID 8543060, 31871319, 34079125]; RHOC (BioGRID/HPRD) [PMID 8543060, 31871319]; RIC8A (BioGRID) [PMID 31586073]; RIF1 (BioGRID) [PMID 31586073]; RING1 (BioGRID) [PMID 31586073]; RIOX2 (BioGRID) [PMID 31586073]; RIPK1 (BioGRID) [PMID 31586073]; RND3 (BioGRID) [PMID 12773565]; RNF213 (BioGRID) [PMID 31586073]; RNF40 (BioGRID) [PMID 31586073]; RNPS1 (BioGRID) [PMID 31586073]; RO60 (BioGRID) [PMID 31586073]; ROGDI (BioGRID) [PMID 31586073]; RP9 (BioGRID) [PMID 31586073]; RPAP3 (BioGRID) [PMID 28561026]; RPF1 (BioGRID) [PMID 31586073]; RPF2 (BioGRID) [PMID 31586073]; RPL10 (BioGRID) [PMID 31586073]; RPL10A (BioGRID) [PMID 31586073]; RPL10L (BioGRID) [PMID 31586073]; RPL11 (BioGRID) [PMID 31586073]; RPL12 (BioGRID) [PMID 31586073]; RPL13 (BioGRID) [PMID 31586073].
CIT interacts with RPL13A (BioGRID) [PMID 31586073]; RPL14 (BioGRID) [PMID 31586073]; RPL15 (BioGRID) [PMID 31586073]; RPL17 (BioGRID) [PMID 31586073]; RPL18 (BioGRID) [PMID 31586073]; RPL18A (BioGRID) [PMID 31586073]; RPL19 (BioGRID) [PMID 31586073]; RPL21 (BioGRID) [PMID 31586073]; RPL22 (BioGRID) [PMID 31586073]; RPL23 (BioGRID) [PMID 31586073]; RPL23A (BioGRID) [PMID 31586073]; RPL24 (BioGRID) [PMID 31586073]; RPL26 (BioGRID) [PMID 31586073]; RPL26L1 (BioGRID) [PMID 31586073]; RPL27 (BioGRID) [PMID 31586073]; RPL27A (BioGRID) [PMID 31586073]; RPL28 (BioGRID) [PMID 31586073]; RPL29 (BioGRID) [PMID 31586073]; RPL3 (BioGRID) [PMID 31586073]; RPL30 (BioGRID) [PMID 31586073]; RPL31 (BioGRID) [PMID 31586073]; RPL32 (BioGRID) [PMID 31586073]; RPL34 (BioGRID) [PMID 31586073]; RPL35 (BioGRID) [PMID 31586073]; RPL35A (BioGRID) [PMID 31586073].
CIT interacts with RPL36 (BioGRID) [PMID 31586073]; RPL3L (BioGRID) [PMID 31586073]; RPL4 (BioGRID) [PMID 31586073]; RPL5 (BioGRID) [PMID 31586073]; RPL6 (BioGRID) [PMID 31586073]; RPL7 (BioGRID) [PMID 31586073]; RPL7A (BioGRID) [PMID 31586073]; RPL7L1 (BioGRID) [PMID 31586073]; RPL8 (BioGRID) [PMID 31586073]; RPL9 (BioGRID) [PMID 31586073]; RPL9P7 (BioGRID) [PMID 31586073]; RPL9P8 (BioGRID) [PMID 31586073]; RPLP0 (BioGRID) [PMID 31586073]; RPLP0P6 (BioGRID) [PMID 31586073]; RPLP1 (BioGRID) [PMID 31586073]; RPLP2 (BioGRID) [PMID 31586073]; RPN1 (BioGRID) [PMID 31586073]; RPN2 (BioGRID) [PMID 31586073]; RPP30 (BioGRID) [PMID 31586073]; RPRD1B (BioGRID) [PMID 31586073]; RPS10 (BioGRID) [PMID 31586073]; RPS11 (BioGRID) [PMID 31586073]; RPS12 (BioGRID) [PMID 31586073]; RPS13 (BioGRID) [PMID 31586073]; RPS14 (BioGRID) [PMID 31586073].
CIT interacts with RPS15 (BioGRID) [PMID 31586073]; RPS15A (BioGRID) [PMID 31586073]; RPS16 (BioGRID) [PMID 31586073]; RPS17 (BioGRID) [PMID 31586073]; RPS18 (BioGRID) [PMID 31586073]; RPS19 (BioGRID) [PMID 31586073]; RPS2 (BioGRID) [PMID 31586073]; RPS20 (BioGRID) [PMID 31586073]; RPS21 (BioGRID) [PMID 31586073]; RPS23 (BioGRID) [PMID 31586073]; RPS24 (BioGRID) [PMID 31586073]; RPS25 (BioGRID) [PMID 31586073]; RPS26 (BioGRID) [PMID 31586073]; RPS26P11 (BioGRID) [PMID 31586073]; RPS27A (BioGRID) [PMID 31586073]; RPS27L (BioGRID) [PMID 31586073]; RPS28 (BioGRID) [PMID 31586073]; RPS29 (BioGRID) [PMID 31586073]; RPS3 (BioGRID) [PMID 31586073]; RPS3A (BioGRID) [PMID 31586073]; RPS4X (BioGRID) [PMID 31586073]; RPS4Y1 (BioGRID) [PMID 31586073]; RPS4Y2 (BioGRID) [PMID 31586073]; RPS5 (BioGRID) [PMID 31586073]; RPS6 (BioGRID) [PMID 31586073].
CIT interacts with RPS7 (BioGRID) [PMID 31586073]; RPS8 (BioGRID) [PMID 31586073]; RPS9 (BioGRID) [PMID 31586073]; RPSA (BioGRID) [PMID 31586073]; RREB1 (BioGRID) [PMID 31586073]; RRM1 (BioGRID) [PMID 31586073]; RRP12 (BioGRID) [PMID 31586073]; RRP15 (BioGRID) [PMID 31586073]; RRP1B (BioGRID) [PMID 31586073]; RRP7A (BioGRID) [PMID 31586073]; RRP8 (BioGRID) [PMID 31586073]; RRP9 (BioGRID) [PMID 31586073]; RRS1 (BioGRID) [PMID 31586073]; RSBN1L (BioGRID) [PMID 31586073]; RSF1 (BioGRID) [PMID 31586073]; RSL1D1 (BioGRID) [PMID 31586073]; RTCB (BioGRID) [PMID 31586073]; RTRAF (BioGRID) [PMID 31586073]; RUVBL1 (BioGRID) [PMID 31586073]; RUVBL2 (BioGRID) [PMID 31586073]; RYBP (IntAct) [PMID 34316702]; S100A10 (BioGRID) [PMID 31586073]; SAFB (BioGRID) [PMID 31586073]; SAFB2 (BioGRID) [PMID 31586073]; SAP18 (BioGRID) [PMID 31586073].
CIT interacts with SARNP (BioGRID) [PMID 31586073]; SART1 (BioGRID) [PMID 31586073]; SCAF1 (BioGRID) [PMID 31586073]; SCAF11 (BioGRID) [PMID 31586073]; SCO1 (BioGRID) [PMID 31586073]; SCRIB (BioGRID) [PMID 31586073]; SDHA (BioGRID) [PMID 31586073]; SDHB (BioGRID) [PMID 31586073]; SEC11A (BioGRID) [PMID 31586073]; SEC14L3 (BioGRID) [PMID 31586073]; SEC22B (BioGRID) [PMID 31586073]; SEC24C (BioGRID) [PMID 31586073]; SEC31A (BioGRID) [PMID 31586073]; SEC31B (BioGRID) [PMID 31586073]; SEC61A2 (BioGRID) [PMID 31586073]; SECISBP2 (BioGRID) [PMID 31586073]; SEPTIN9 (BioGRID) [PMID 31586073]; SERBP1 (BioGRID) [PMID 31586073]; SERPINH1 (BioGRID) [PMID 31586073]; SETD5 (BioGRID) [PMID 31586073]; SETX (BioGRID) [PMID 31586073]; SF1 (BioGRID) [PMID 31586073]; SF3A1 (BioGRID) [PMID 31586073]; SF3A2 (BioGRID) [PMID 31586073]; SF3A3 (BioGRID) [PMID 31586073].
CIT interacts with SF3B1 (BioGRID) [PMID 31586073]; SF3B2 (BioGRID) [PMID 31586073]; SF3B3 (BioGRID) [PMID 31586073]; SF3B4 (BioGRID) [PMID 31586073]; SFPQ (BioGRID) [PMID 31586073]; SFXN1 (BioGRID) [PMID 31586073]; SFXN3 (BioGRID) [PMID 31586073]; SGF29 (BioGRID) [PMID 31586073]; SIN3A (BioGRID) [PMID 31586073]; SIRT5 (BioGRID) [PMID 31586073]; SKIC8 (BioGRID) [PMID 31586073]; SLC12A9 (BioGRID) [PMID 31586073]; SLC16A1 (BioGRID) [PMID 31586073]; SLC16A3 (BioGRID) [PMID 31586073]; SLC16A8 (BioGRID) [PMID 31586073]; SLC1A3 (BioGRID) [PMID 31586073]; SLC25A1 (BioGRID) [PMID 31586073]; SLC25A11 (BioGRID) [PMID 31586073]; SLC25A12 (BioGRID) [PMID 31586073]; SLC25A13 (BioGRID) [PMID 31586073]; SLC25A15 (BioGRID) [PMID 31586073]; SLC25A18 (BioGRID) [PMID 31586073]; SLC25A3 (BioGRID) [PMID 31586073]; SLC25A31 (BioGRID) [PMID 31586073]; SLC25A6 (BioGRID) [PMID 31586073].
CIT interacts with SLC2A1 (BioGRID) [PMID 31586073]; SLC39A7 (BioGRID) [PMID 31586073]; SLC3A2 (BioGRID) [PMID 31586073]; SLC43A3 (BioGRID) [PMID 31586073]; SLC4A10 (BioGRID) [PMID 31586073]; SLC7A5 (BioGRID) [PMID 31586073]; SLC7A7 (BioGRID) [PMID 31586073]; SLCO1C1 (BioGRID) [PMID 31586073]; SLIRP (BioGRID) [PMID 31586073]; SMARCA1 (BioGRID) [PMID 31586073]; SMARCA2 (BioGRID) [PMID 31586073]; SMARCA4 (BioGRID) [PMID 31586073]; SMARCA5 (BioGRID) [PMID 31586073]; SMARCC1 (BioGRID) [PMID 31586073]; SMARCC2 (BioGRID) [PMID 31586073]; SMARCD2 (BioGRID) [PMID 31586073]; SMC1A (BioGRID) [PMID 31586073]; SMC3 (BioGRID) [PMID 31586073]; SMC4 (BioGRID) [PMID 31586073]; SMCHD1 (BioGRID) [PMID 31586073]; SMNDC1 (BioGRID) [PMID 31586073]; SMTNL2 (BioGRID) [PMID 31586073]; SMU1 (BioGRID) [PMID 31586073]; SND1 (BioGRID) [PMID 31586073]; SNRNP200 (BioGRID) [PMID 31586073].
CIT interacts with SNRNP27 (BioGRID) [PMID 31586073]; SNRNP40 (BioGRID) [PMID 31586073]; SNRNP70 (BioGRID) [PMID 31586073]; SNRPA (BioGRID) [PMID 31586073]; SNRPB (BioGRID) [PMID 31586073]; SNRPB2 (BioGRID) [PMID 31586073]; SNRPC (BioGRID) [PMID 31586073]; SNRPD1 (BioGRID) [PMID 31586073]; SNRPD2 (BioGRID) [PMID 31586073]; SNRPD3 (BioGRID) [PMID 31586073]; SNRPE (BioGRID) [PMID 31586073]; SNRPGP15 (BioGRID) [PMID 31586073]; SNU13 (BioGRID) [PMID 31586073]; SNW1 (BioGRID) [PMID 31586073]; SNX2 (BioGRID) [PMID 31586073]; SNX27 (BioGRID) [PMID 33961781, 34315543]; SON (BioGRID) [PMID 31586073]; SORBS2 (BioGRID) [PMID 31586073]; SOX2 (BioGRID) [PMID 34732716]; SPAG17 (BioGRID) [PMID 31586073]; SPATA31F3 (BioGRID) [PMID 31586073]; SPECC1 (BioGRID) [PMID 31586073]; SPECC1L (BioGRID) [PMID 31586073]; SPHK1 (IntAct) [PMID 25216046]; SPIN3 (BioGRID) [PMID 31586073].
CIT interacts with SPIRE1 (BioGRID) [PMID 31586073]; SPOUT1 (BioGRID) [PMID 31586073]; SPTAN1 (BioGRID) [PMID 31586073]; SPTB (BioGRID) [PMID 31586073]; SPTBN1 (BioGRID) [PMID 31586073]; SPTBN2 (BioGRID) [PMID 31586073]; SPTBN4 (BioGRID) [PMID 31586073]; SQOR (BioGRID) [PMID 31586073]; SQSTM1 (BioGRID) [PMID 31586073]; SRBD1 (BioGRID) [PMID 31586073]; SREK1 (BioGRID) [PMID 31586073]; SRP14 (BioGRID) [PMID 31586073]; SRP54 (BioGRID) [PMID 31586073]; SRP68 (BioGRID) [PMID 31586073]; SRP72 (BioGRID) [PMID 31586073]; SRP9 (BioGRID) [PMID 31586073]; SRPK1 (BioGRID) [PMID 31586073]; SRPRA (BioGRID) [PMID 31586073]; SRRM1 (BioGRID) [PMID 31586073]; SRRM2 (BioGRID) [PMID 31586073]; SRSF1 (BioGRID) [PMID 31586073]; SRSF10 (BioGRID) [PMID 31586073]; SRSF12 (BioGRID) [PMID 31586073]; SRSF2 (BioGRID) [PMID 31586073]; SRSF3 (BioGRID) [PMID 31586073].
CIT interacts with SRSF5 (BioGRID) [PMID 31586073]; SRSF6 (BioGRID) [PMID 31586073]; SRSF7 (BioGRID) [PMID 31586073]; SRSF8 (BioGRID) [PMID 31586073]; SRSF9 (BioGRID) [PMID 31586073]; SSB (BioGRID) [PMID 31586073]; SSBP1 (BioGRID) [PMID 31586073]; SSH2 (BioGRID) [PMID 31586073]; SSR4 (BioGRID) [PMID 31586073]; SSRP1 (BioGRID) [PMID 31586073]; STAG1 (BioGRID) [PMID 31586073]; STAG2 (BioGRID) [PMID 31586073]; STAG3 (BioGRID) [PMID 31586073]; STAT3 (BioGRID) [PMID 31586073]; STRBP (BioGRID) [PMID 31586073]; STXBP4 (BioGRID) [PMID 33961781]; STXBP5 (BioGRID) [PMID 31586073]; SUGP2 (BioGRID) [PMID 31586073]; SUN1 (BioGRID) [PMID 31586073]; SUPT16H (BioGRID) [PMID 31586073]; SUPT5H (BioGRID) [PMID 31586073]; SUPT6H (BioGRID) [PMID 31586073]; SURF4 (BioGRID) [PMID 31586073]; SUV39H1 (BioGRID) [PMID 31586073]; SUZ12 (BioGRID) [PMID 31586073].
CIT interacts with SVIL (BioGRID) [PMID 31586073]; SYMPK (BioGRID) [PMID 31586073]; SYNCRIP (BioGRID) [PMID 31586073]; SYNE1 (BioGRID) [PMID 31586073]; SYNE2 (BioGRID) [PMID 31586073]; SYNPO (BioGRID) [PMID 31586073]; SYT10 (BioGRID) [PMID 31586073]; TAF15 (BioGRID) [PMID 31586073]; TAF5 (BioGRID) [PMID 31586073]; TAF6 (BioGRID) [PMID 31586073]; TAF9B (BioGRID) [PMID 31586073]; TAPT1 (BioGRID) [PMID 31586073]; TARBP1 (BioGRID) [PMID 31586073]; TARDBP (BioGRID) [PMID 31586073]; TAX1BP3 (BioGRID) [PMID 33961781]; TBC1D10B (BioGRID) [PMID 31586073]; TBL3 (BioGRID) [PMID 31586073]; TBX5 (BioGRID) [PMID 31586073]; TCEANC (BioGRID) [PMID 31586073]; TCERG1 (BioGRID) [PMID 31586073]; TCF20 (BioGRID) [PMID 31586073]; TCOF1 (BioGRID) [PMID 31586073]; TCP1 (BioGRID) [PMID 31586073]; TEAD1 (BioGRID) [PMID 31586073]; TECR (BioGRID) [PMID 31586073].
CIT interacts with TEKT5 (BioGRID) [PMID 31586073]; TEX10 (BioGRID) [PMID 31586073]; TFAM (BioGRID) [PMID 31586073]; TFB1M (BioGRID) [PMID 31586073]; TFB2M (BioGRID) [PMID 31586073]; TFIP11 (BioGRID) [PMID 31586073]; TFRC (BioGRID) [PMID 31586073]; THOC1 (BioGRID) [PMID 31586073]; THOC2 (BioGRID) [PMID 31586073]; THOC3 (BioGRID) [PMID 31586073]; THOC5 (BioGRID) [PMID 31586073]; THRAP3 (BioGRID) [PMID 31586073]; TIAL1 (BioGRID) [PMID 31586073]; TIMM23B (BioGRID) [PMID 31586073]; TJP1 (BioGRID) [PMID 31586073]; TJP2 (BioGRID) [PMID 31586073]; TMCO1 (BioGRID) [PMID 31586073]; TMED2 (BioGRID) [PMID 31586073]; TMEM214 (BioGRID) [PMID 31586073]; TMEM33 (BioGRID) [PMID 31586073]; TMEM97 (BioGRID) [PMID 31586073]; TMOD2 (BioGRID) [PMID 31586073]; TMPO (BioGRID) [PMID 31586073]; TNKS1BP1 (BioGRID) [PMID 31586073]; TNPO2 (BioGRID) [PMID 31586073].
CIT interacts with TOE1 (BioGRID) [PMID 31586073]; TOMM22 (BioGRID) [PMID 31586073]; TOMM40 (BioGRID) [PMID 31586073]; TOP1 (BioGRID) [PMID 31586073]; TOP1MT (BioGRID) [PMID 31586073]; TOP2A (BioGRID) [PMID 31586073]; TOP2B (BioGRID) [PMID 31586073]; TOP3B (BioGRID) [PMID 35748872]; TOR1AIP1 (BioGRID) [PMID 31586073]; TP53 (BioGRID) [PMID 32807901]; TPBG (BioGRID) [PMID 31586073]; TPM3 (BioGRID) [PMID 31586073]; TPM4 (BioGRID) [PMID 31586073]; TPR (BioGRID) [PMID 31586073]; TPRN (BioGRID) [PMID 31586073]; TPX2 (BioGRID) [PMID 31586073]; TRA2A (BioGRID) [PMID 31586073]; TRA2B (BioGRID) [PMID 31586073]; TRAP1 (BioGRID) [PMID 31586073]; TRIM25 (IntAct) [PMID 28169297]; TRIM28 (BioGRID) [PMID 31586073]; TRIM4 (BioGRID) [PMID 31586073]; TRIM67 (BioGRID) [PMID 36215168]; TRIP12 (BioGRID) [PMID 31586073]; TRIP13 (BioGRID) [PMID 31586073].
CIT interacts with TRIP4 (BioGRID) [PMID 27684187]; TRMT10C (BioGRID) [PMID 31586073]; TRMT1L (BioGRID) [PMID 31586073]; TRPC1 (BioGRID) [PMID 31586073]; TRPV5 (BioGRID) [PMID 31586073]; TRRAP (BioGRID) [PMID 31586073]; TSR1 (BioGRID) [PMID 31586073]; TUBA1A (BioGRID) [PMID 31586073]; TUBA4B (BioGRID) [PMID 31586073]; TUBAL3 (BioGRID) [PMID 31586073]; TUFM (BioGRID) [PMID 31586073]; TXN (BioGRID) [PMID 31586073]; TXNDC11 (BioGRID) [PMID 31586073]; TYMSOS (BioGRID) [PMID 31586073]; TYRP1 (BioGRID) [PMID 31586073]; U2AF2 (BioGRID) [PMID 31586073]; UBA1 (BioGRID) [PMID 31586073]; UBAP2L (BioGRID) [PMID 31586073]; UBE2L3 (BioGRID) [PMID 31586073]; UBR4 (BioGRID) [PMID 31586073]; UBTF (BioGRID) [PMID 31586073]; UGT1A7 (BioGRID) [PMID 31586073]; UHRF1 (BioGRID) [PMID 31586073]; UHRF2 (BioGRID) [PMID 31586073]; UPF3B (BioGRID) [PMID 31586073].
CIT interacts with UQCRC1 (BioGRID) [PMID 31586073]; UQCRC2 (BioGRID) [PMID 31586073]; URB1 (BioGRID) [PMID 31586073]; USP10 (BioGRID) [PMID 31586073]; USP28 (BioGRID) [PMID 22939629]; USP39 (BioGRID) [PMID 31586073]; UTP14A (BioGRID) [PMID 31586073]; UTP14C (BioGRID) [PMID 31586073]; UTP15 (BioGRID) [PMID 31586073]; UTP18 (BioGRID) [PMID 31586073]; UTP20 (BioGRID) [PMID 31586073]; UTP3 (BioGRID) [PMID 31586073]; UTP4 (BioGRID) [PMID 31586073]; UTP6 (BioGRID) [PMID 31586073]; UTS2 (BioGRID) [PMID 31586073]; VAT1 (BioGRID) [PMID 31586073]; VDAC1 (BioGRID) [PMID 31586073]; VDAC2 (BioGRID) [PMID 31586073]; VIM (BioGRID) [PMID 31586073]; VIRMA (BioGRID) [PMID 29507755, 31586073]; VPS4A (BioGRID) [PMID 31586073]; VRK1 (BioGRID) [PMID 31586073]; VRK2 (BioGRID) [PMID 31586073]; VTN (BioGRID) [PMID 31586073]; VWA8 (BioGRID) [PMID 31586073].
CIT interacts with WDR1 (BioGRID) [PMID 31586073]; WDR12 (BioGRID) [PMID 31586073]; WDR18 (BioGRID) [PMID 31586073]; WDR3 (BioGRID) [PMID 31586073]; WDR36 (BioGRID) [PMID 31586073]; WDR43 (BioGRID) [PMID 31586073]; WDR5 (BioGRID) [PMID 31586073]; WDR75 (BioGRID) [PMID 31586073]; WWC1 (BioGRID) [PMID 28720576, 33961781]; XAB2 (BioGRID) [PMID 31586073]; XPO1 (BioGRID) [PMID 31586073]; XPO5 (BioGRID) [PMID 31586073]; XPOT (BioGRID) [PMID 31586073]; XRCC1 (BioGRID) [PMID 31586073]; XRCC5 (BioGRID) [PMID 31586073]; XRCC6 (BioGRID) [PMID 31586073]; XRN2 (BioGRID) [PMID 31586073]; YARS2 (BioGRID) [PMID 31586073]; YBX1 (BioGRID) [PMID 31586073]; YTHDC2 (BioGRID) [PMID 31586073]; ZC2HC1B (BioGRID) [PMID 31586073]; ZC3H13 (BioGRID) [PMID 31586073]; ZC3H14 (BioGRID) [PMID 31586073]; ZC3HAV1 (BioGRID) [PMID 31586073]; ZFR (BioGRID) [PMID 31586073].
CIT interacts with ZMYND8 (BioGRID) [PMID 31586073]; ZNF107 (BioGRID) [PMID 31586073]; ZNF136 (BioGRID) [PMID 31586073]; ZNF142 (BioGRID) [PMID 31586073]; ZNF281 (BioGRID) [PMID 31586073]; ZNF326 (BioGRID) [PMID 31586073]; ZNF384 (BioGRID) [PMID 31586073]; ZNF408 (BioGRID) [PMID 31586073]; ZNF431 (BioGRID) [PMID 31586073]; ZNF638 (BioGRID) [PMID 31586073]; ZNF687 (BioGRID) [PMID 31586073]; ZNF695 (BioGRID) [PMID 31586073]; ZNF706 (BioGRID) [PMID 22939629]; ZSCAN29 (BioGRID) [PMID 31586073]; ZYX (BioGRID) [PMID 31586073]; ZZEF1 (BioGRID) [PMID 31586073].